Disease: congenital anomalies of kidney and urinary tract syndrome with or without hearing loss, abnormal ears, or developmental delay
Species: Xenopus laevis
Database: Alliance of Genome Resources disease annotations
Description: A syndrome characterized by variable congenital anomalies of the kidney and urinary tract and variable presentation of ear abnormalities, hearing loss, and global developmental delay that has material basis in heterozygous mutation in the PBX1 gene on chromosome 1q23.3 or deletion of a genomic region that includes the PBX1 gene.
Identifier: DOID:0112359
Synonyms: CAKUTHED
Parent terms: is a autosomal dominant disease; is a urinary system disease; is a syndrome; is a Multiple Abnormalities
Evidence codes: IEA electronic annotation

Associated genes (4):
- son.L (SON DNA binding protein L homeolog): implicated via orthology, IEA based on SON (Hsa)
- pbx1.S (pre-B-cell leukemia homeobox 1 S homeolog): implicated via orthology, IEA based on PBX1 (Hsa)
- pbx1.L (pre-B-cell leukemia homeobox 1 L homeolog): implicated via orthology, IEA based on PBX1 (Hsa)
- son.S (SON DNA binding protein S homeolog): implicated via orthology, IEA based on SON (Hsa)
